Polymorphous low-grade adenocarcinoma
Homo sapiens, Enrichr library Rare Diseases GeneRIF ARCHS4 Predictions

Set type: genes associated with a disease
Resource: https://www.ncbi.nlm.nih.gov/gene/about-generif

Genes (200):
IFFO2, BAIAP2L1, CDH1, CLCA4, MOGS, SEMA4B, FXYD3, FAM120A, PLCB3, TRAF7, STK24, KRT6B, GALNT3, ITGA6, PHGR1, MYOF, DNM2, EPHA2, INAVA, CAPN2, PHRF1, TINAGL1, ABCA12, EVPL, U2AF2,
KRT6A, HNRNPUL1, SACK1G, VDR, PERP, MLEC, CLCA2, RCC2, PPL, PCDH1, LAD1, GIPC1, KRT5, C1orf116, RARG, LAMC2, ANXA8, SLC9A1, SLC7A1, INTS1, LMNA, ST14, LAMA5, EPS8L2, ZDHHC5,
ACTN4, TMEM54, PXN, ADGRF4, GJB5, TMBIM1, GANAB, ITGA3, HNRNPL, RAB25, CTNND1, LIMA1, DSG2, MYO1C, TRIM28, LMNB2, DSG3, ANXA8L1, CNOT12, GRHL3, GPR15LG, MYO1D, GNG12, LAMB3, DSC2,
GJB3, KLF5, NIBAN2, PTBP1, ESRP1, HDGF, PTHLH, PSMD3, GPR87, LRRC59, CALR, SDCBP2, COL17A1, HR, NHSL3, UPF1, MST1R, SFN, BNC1, CD2AP, TNS4, KLK5, IRF6, KRT17, LASP1,
CAPNS1, LRP5, CEP170B, APH1A, ELMO3, PTPRF, CTNNA1, ATP8B1, F11R, CDC42BPB, SPINT1, PKP1, PIEZO1, CARD10, RPS6KA4, SACK1H, CDC42BPG, HSD11B2, CDX1, CRYBG1, NECTIN1, KRT14, MYO5B, S100A14, SDC1,
MALL, SEC61A1, CDH17, TACSTD2, FLNB, ACTN1, ARHGEF5, CBLC, SHC1, PKP3, ITGA2, INCENP, PKM, CAPN1, SACK1B, MISP, CLTB, PLXNB2, SEMA3F, GJB4, EIF4G1, DSP, FUT3, SCRIB, PNLIPRP3,
GJB2, CDH3, FERMT1, GNA11, TSPAN8, DIAPH1, JUP, PLEK2, ITGB6, BLTP2, GPA33, KRT75, TGM1, SERINC2, SERPINB13, PRSS8, PRR15, WDR1, INF2, MYH9, FGFBP1, DSC3, LYPD3, ARHGEF16, TRIM29,
ITPR3, POF1B, CERS3, CLUH, PRR15L, MGAT4B, B3GNT3, GATAD2A, TPM4, ADAM15, CLDN7, SCNN1A, HDLBP, LGALS4, EIF3B, FLII, TM9SF3, ZNF185, LAMA3, CAST, LSR, CANT1, MICALL1, S100A16, ALS2CL
